Cell type: Perivascular cells, Retina
Species: Mus musculus
Database: singleCellBase
Papers: Comprehensive analysis of a Mouse model of spontaneous uveoretinitis using single-cell RNA sequencing
Tissue: Retina

Markers, PMID 31843893 (6):
Myl9, Acta2, Myh11, Pdgfrb, Cspg4, Des
